# cleavage in ITS2 between 5.8S rRNA and LSU-rRNA of tricistronic rRNA transcript (SSU-rRNA, 5.8S rRNA, LSU-rRNA)

Organism: Danio rerio
Source: Gene Ontology annotations
Aspect: biological process
Evidence codes: IBA biological aspect of ancestor; IMP mutant phenotype

Endonucleolytic cleavage within ITS2 between the 5.8S rRNA and the LSU-rRNA of an rRNA molecule originally produced as a tricistronic rRNA transcript that contained the Small SubUnit (SSU) rRNA, the 5.8S rRNA, and the Large SubUnit (LSU) rRNA, in that order, from 5' to 3' along the primary transcript.

Genes annotated directly (1):
- nol9 (nucleolar protein 9): acts upstream of or within, IMP PMID:26624285 | involved in, IBA

Identifier: GO:0000448
Synonyms: cleavage in ITS2 of tricistronic rRNA transcript to separate 5.8S and LSU rRNAs (SSU-rRNA, 5.8S rRNA, LSU-rRNA)
Parent terms: is a endonucleolytic cleavage of tricistronic rRNA transcript (SSU-rRNA, 5.8S rRNA, LSU-rRNA); part of maturation of LSU-rRNA from tricistronic rRNA transcript (SSU-rRNA, 5.8S rRNA, LSU-rRNA); part of maturation of 5.8S rRNA from tricistronic rRNA transcript (SSU-rRNA, 5.8S rRNA, LSU-rRNA)
